# primary pulmonary hypertension 7

Organism: Rattus norvegicus
Source: Rat Genome Database disease ontology annotations
Evidence codes: ISO sequence orthology

This disease is an autosomal dominant disorder characterized by pulmonary arterial hypertension (PAH) and markedly elevated pulmonary vascular resistance. Congenital heart defects (CHD) have been observed, including atrial or ventricular septal defects, patent foramen ovale, and patent ductus arteriosus.

Genes annotated directly (1):
- Sox17 (SRY-box transcription factor 17): ISO from OMIM; ISO from ClinVar PMID:25741868

Identifier: DOID:9009354
Synonyms: PPH7; PULMONARY HYPERTENSION, PRIMARY, 7
Parent terms: is a primary pulmonary hypertension
